metalloendopeptidase inhibitor activity
Homo sapiens, Harmonizome dataset GO Molecular Function Annotations 2025

Stops, prevents or reduces the activity of metalloendopeptidases, enzymes that catalyze the hydrolysis of nonterminal peptide bonds in a polypeptide chain and contain a chelated metal ion at their active sites which is essential to their catalytic activity. (Gene Ontology, GO_0008191)

Link: http://amigo.geneontology.org/amigo/term/GO:0008191
Set type: molecular function
Association: gene-molecular function associations from curated gene annotations
Measurement: association by literature curation

Genes (14):
- SPOCK3 (SPARC (osteonectin), cwcv and kazal like domains proteoglycan 3)
- FETUB (fetuin B)
- SPOCK1 (SPARC (osteonectin), cwcv and kazal like domains proteoglycan 1)
- COL4A3 (collagen type IV alpha 3 chain)
- TIMP4 (TIMP metallopeptidase inhibitor 4)
- RARRES1 (retinoic acid receptor responder 1)
- SPOCK2 (SPARC (osteonectin), cwcv and kazal like domains proteoglycan 2)
- NGF (nerve growth factor)
- TIMP1 (TIMP metallopeptidase inhibitor 1)
- TIMP2 (TIMP metallopeptidase inhibitor 2)
- RECK (reversion inducing cysteine rich protein with kazal motifs)
- BST2 (bone marrow stromal cell antigen 2)
- LXN (latexin)
- TIMP3 (TIMP metallopeptidase inhibitor 3)
